Gene list: Sebocyte Proliferation in Acne Vulgaris
Species: Homo sapiens
Database: Enrichr library Elsevier Pathway Collection
Set type: genes taking part in a curated pathway
Resource: http://www.transgene.ru/disease-pathways/

Genes (42):
- ALOX5 (arachidonate 5-lipoxygenase)
- BRAF (B-Raf proto-oncogene, serine/threonine kinase)
- CAT (catalase)
- CCND1 (cyclin D1)
- CREB1 (cAMP responsive element binding protein 1)
- FGF10 (fibroblast growth factor 10)
- FGF7 (fibroblast growth factor 7)
- FGFR2 (fibroblast growth factor receptor 2)
- FOS (Fos proto-oncogene, AP-1 transcription factor subunit)
- FRS2 (fibroblast growth factor receptor substrate 2)
- G6PD (glucose-6-phosphate dehydrogenase)
- GH1 (growth hormone 1)
- GNAS (GNAS complex locus)
- GRB2 (growth factor receptor bound protein 2)
- IGF1 (insulin like growth factor 1)
- IGF1R (insulin like growth factor 1 receptor)
- INS (insulin)
- INSR (insulin receptor)
- IRS1 (insulin receptor substrate 1)
- JUN (Jun proto-oncogene, AP-1 transcription factor subunit)
- LDLR (low density lipoprotein receptor)
- LTA4H (leukotriene A4 hydrolase)
- MAP2K1 (mitogen-activated protein kinase kinase 1)
- MAP2K2 (mitogen-activated protein kinase kinase 2)
- MAP3K1 (mitogen-activated protein kinase kinase kinase 1)
- MAPK1 (mitogen-activated protein kinase 1)
- MAPK3 (mitogen-activated protein kinase 3)
- MC1R (melanocortin 1 receptor)
- MITF (melanocyte inducing transcription factor)
- PIK3R1 (phosphoinositide-3-kinase regulatory subunit 1)
- PLCG1 (phospholipase C gamma 1)
- POMC (proopiomelanocortin)
- PPARA (peroxisome proliferator activated receptor alpha)
- PPARG (peroxisome proliferator activated receptor gamma)
- RAF1 (Raf-1 proto-oncogene, serine/threonine kinase)
- RAP1A (RAP1A, member of RAS oncogene family)
- RXRA (retinoid X receptor alpha)
- RXRG (retinoid X receptor gamma)
- SHC1 (SHC adaptor protein 1)
- SHH (sonic hedgehog signaling molecule)
- SLC27A4 (solute carrier family 27 member 4)
- SOS1 (SOS Ras/Rac guanine nucleotide exchange factor 1)
